Organism: Homo sapiens
Source: Harmonizome dataset Pathway Commons Protein-Protein Interactions
Set type: interacting protein
Association: protein-protein associations from low-throughput or high-throughput protein-protein interaction data
Measurement: association by data aggregation

Genes (127):
ADRA1B, AGA, AHSG, ALB, AMPD3, AP1M1, AP4E1, APOA1, APOA2, APOA4, APOC1, APOC2, APOC3, APOE, ATM, C4A, CABLES1, CACNA1I, CAMTA1, CDC45, CDCP1, CEP44, CFB, CFD, CFH,
CHKB, CLCA2, CNOT1, CRB1, CROT, CST3, DCD, DDB1, DERL1, DGKG, DICER1, DMD, ETF1, EXOC6, F2, F7, FGA, FN1, GABBR1, GARIN5B, GCN1, GFAP, GJC2, GRAP2, GSN,
HBA2, HP, HPX, IGHG1, IGKC, ITGA2, ITGB5, ITIH1, JARID2, KCNMA1, KIAA0232, KLK3, KRT1, KRT10, KRT13, KRT14, KRT16, KRT5, KRT6A, KRT6B, KRT9, LAT, LDB3, MIA2, MYL4,
MYLK3, NCOA3, NLRC4, NPHS1, OBSL1, OR2T6, OR3A2, OR8D2, PALB2, PCDH1, PCED1B, PDE4B, PDZRN4, PEG3, PF4V1, PHC3, PLA2G4F, PLAG1, PPBP, PRSS3, PRSS3P2, QTRT2, RANBP2, RANBP3, RESF1,
RLF, RYR2, SACS, SCAF1, SCN5A, SERPING1, SETX, SGO2, SH3BP5, SLA2, SLC1A5, SLC25A13, SLC9A8, SORBS3, SPAST, SPATA31A7, ST13, THRAP3, TIAM1, TLN2, TRAPPC11, TSC22D1, TTN, TTPAL, TTR,
ZNF232, ZNF292

Gene set: IGDCC4
immunoglobulin superfamily, DCC subclass, member 4.  (NCBI Entrez Gene Database, 57722)
Link: http://www.ncbi.nlm.nih.gov/gene/57722
